Relations of Homo sapiens NLN in curated interaction databases, through Pathway Commons

NLN interacts with ACOT13 (BioGRID) [PMID 35831314]; APP (BioGRID) [PMID 21832049]; CAMK1 (IntAct/BioGRID) [PMID 32707033]; CBX1 (IntAct) [PMID 21888893]; CIT (BioGRID) [PMID 31586073]; CUL4A (BioGRID) [PMID 32235678]; DLST (IntAct/BioGRID) [PMID 29128334]; DPYD (BioGRID) [PMID 35831314]; DYNLL1 (IntAct/BioGRID) [PMID 26496610]; ELP3 (BioGRID) [PMID 33961781]; FPGT (BioGRID) [PMID 22939629]; GAR1 (IntAct/BioGRID) [PMID 26496610]; GNPDA2 (BioGRID) [PMID 35831314]; GPRIN3 (BioGRID) [PMID 33961781]; HIF1A (IntAct/BioGRID) [PMID 26496610]; HNF4A (BIND) [PMID 14988562]; HSCB (IntAct/BioGRID) [PMID 28380382]; HSPA8 (BioGRID) [PMID 32687490]; ILKAP (BioGRID) [PMID 35831314]; KIF14 (BioGRID) [PMID 31586073]; KIF20A (BioGRID) [PMID 31586073]; KLC4 (IntAct/BioGRID) [PMID 26496610]; KRT8 (IntAct/BioGRID) [PMID 30021884]; KRTAP19-4 (BioGRID) [PMID 33961781]; KRTAP19-6 (BioGRID) [PMID 33961781].
NLN interacts with KRTAP19-7 (BioGRID) [PMID 33961781]; KRTAP6-1 (BioGRID) [PMID 33961781]; LDLRAP1 (IntAct/BioGRID) [PMID 26186194, 28514442, 33961781]; LEMD3 (BioGRID) [PMID 35831314]; LMLN (BioGRID) [PMID 33961781]; MAPT (IntAct) [PMID 35063084]; MBP (IntAct/BioGRID) [PMID 28514442, 33961781]; MRPL9 (IntAct/BioGRID) [PMID 26496610]; NCAPD3 (IntAct/BioGRID) [PMID 26496610]; NTS (HPRD) [PMID 8869556]; OLA1 (BioGRID) [PMID 35831314]; PDHA1 (IntAct/BioGRID) [PMID 29128334]; PGAM1 (BioGRID) [PMID 35831314]; PRKN (BioGRID) [PMID 35509820]; RASSF8 (IntAct/BioGRID) [PMID 26496610]; RGS20 (IntAct/BioGRID) [PMID 28514442, 33961781]; RLN1 (BioGRID) [PMID 33961781]; RUFY1 (IntAct/BioGRID) [PMID 26496610]; SDHAF4 (BioGRID) [PMID 35831314]; SMTNL2 (IntAct/BioGRID) [PMID 28514442, 33961781]; SPACA4 (IntAct/BioGRID) [PMID 28514442, 33961781]; SYNE1 (BioGRID) [PMID 26344197]; SYNE2 (BioGRID) [PMID 26344197]; TES (BioGRID) [PMID 35831314]; TRIM67 (BioGRID) [PMID 36215168].
NLN interacts with ZNF526 (IntAct/BioGRID) [PMID 26496610].